# Macrothrombocytopenia

Organism: Homo sapiens
Source: Enrichr library GeDiPNet 2023
Set type: genes associated with a disease
Resource: http://gedipnet.bicnirrh.res.in/

Genes (16):
ACTN1, CHRNE, FLNA, GATA1, GFI1B, GP1BA, GP1BB, GP9, ITGA2B, ITGB3, PRKACG, SEPTIN5, SLC35A1, TPM4, TRPM7, TUBB1
